# Muscle hemorrhage

Organism: Homo sapiens
Source: Human Phenotype Ontology gene annotations

Bleeding occurring within a muscle

Genes with this phenotype in their diseases (1):
- F8 (coagulation factor VIII): hemophilia A (OMIM:306700)

Identifier: HP:0040242
Synonyms: Intramuscular haemorrhage; Intramuscular hemorrhage; Muscle haemorrhage
Parent terms: is a Internal hemorrhage; is a Abnormal skeletal muscle morphology
